ribosome biogenesis
Drosophila melanogaster, Gene Ontology annotations

A cellular process that results in the biosynthesis of constituent macromolecules, assembly, and arrangement of constituent parts of ribosome subunits; includes transport to the sites of protein synthesis.

Identifier: GO:0042254
Synonyms: ribosome biogenesis and assembly
Parent terms: is a ribonucleoprotein complex biogenesis
Child terms with annotated genes: ribosomal subunit export from nucleus (13); rRNA processing (171); ribosome assembly (47); ribosomal large subunit biogenesis (70); ribosomal small subunit biogenesis (92)
Aspect: biological process
Evidence codes: IBA biological aspect of ancestor; IEA electronic annotation; IMP mutant phenotype; ISS sequence or structural similarity

Genes annotated directly (14):
- CG6712 (uncharacterized protein): involved in, ISS
- ais (aramis): involved in, IMP PMID:35413237
- l(2)09851 (lethal (2) 09851): involved in, IBA
- CG9123 (uncharacterized protein): involved in, ISS
- Nop10 (Nop10 ribonucleoprotein): involved in, IMP PMID:37343092; IEA
- Parp1 (Poly-(ADP-ribose) polymerase 1): involved in, IMP PMID:22242017
- CG8611 (uncharacterized protein): involved in, IBA
- Nop60B (Nucleolar protein at 60B): involved in, IMP PMID:10087258; IMP PMID:37343092
- CG10341 (uncharacterized protein): involved in, IEA; ISS; IBA
- Surf6 (Surfeit 6): involved in, ISS
- Nopp140 (Nopp140): involved in, IMP PMID:25384888
- smid (smallminded): involved in, IBA
- pths (porthos): involved in, IMP PMID:35413237; IEA
- ath (athos): involved in, IMP PMID:35413237

Genes annotated directly: involved in, IEA (18):
- CG2875 (uncharacterized protein)
- Tsr1 (Tsr1 ribosome assembly factor)
- RpL7A (Ribosomal protein L7A)
- CG4364 (uncharacterized protein)
- hoip (hoi-polloi)
- Sbds (SBDS ribosome maturation factor)
- CG7728 (uncharacterized protein)
- RpLP0 (Ribosomal protein LP0)
- dbe (dribble)
- l(2)05287 (lethal (2) 05287)
- Rtc1 (Rtc1)
- CG32409 (uncharacterized protein)
- Cul4 (Cullin 4)
- CG4866 (uncharacterized protein)
- CG6724 (uncharacterized protein)
- CG13390 (uncharacterized protein)
- Gar1 (Gar1 ribonucleoprotein)
- CG5033 (uncharacterized protein)

Further genes annotated to more specific terms (204):
Aatf, Ak6, beg, Bka, bys, CG10286, CG10628, CG10903, CG10909, CG10914, CG10993, CG11030, CG11109, CG11123, CG11417, CG11563, CG11583, CG11837, CG11858, CG11920, CG11980, CG12128, CG12288, CG12301, CG12325,
CG12491, CG12499, CG12608, CG12863, CG12877, CG12909, CG13097, CG13126, CG13185, CG14100, CG14543, CG1463, CG14683, CG14805, CG15390, CG1542, CG15916, CG1671, CG16753, CG17141, CG17652, CG1785, CG1789, CG18178, CG2260,
CG2972, CG3008, CG30349, CG3071, CG32075, CG32344, CG32706, CG32708, CG33158, CG33217, CG34105, CG3527, CG3735, CG3817, CG3862, CG40813, CG41562, CG4338, CG4553, CG4554, CG5116, CG5645, CG5776, CG5800, CG6686,
CG6769, CG6833, CG6999, CG7006, CG7246, CG7275, CG7488, CG8064, CG8204, CG8414, CG8461, CG8545, CG8939, CG9004, CG9107, CG9166, CG9300, CG9344, CG9630, CG9799, Csl4, Dbp21E2, Dbp45A, Dis3, drosha,
eIF6, emb, Fib, Ip259, kz, l(1)G0020, l(2)10685, l(2)34Fd, l(2)k09022, l(2)k09848, l(3)07882, l(3)72Dn, LTV1, Mat89Ba, mbm, mbo, mEFTu1, Mettl5, Mpp6, Mrm2, mTerf3, Mtr4, mtTFB1, mtTFB2, Mys45A,
nclb, ND-ACP, NHP2, Nmd3, Nnp-1, Noc1, Noc2, Non1, Non3, nop5, Nop56, Ns1, Ns2, Ns3, Nsun2, Nsun5, Nup160, pit, Pof, Pop1, Pop4, Pop5, ppan, prage, Ran,
Ran-like, Rbm13, Rexo5, RIOK1, RIOK2, Rlb1, RluA-1, RluA-2, RNaseMRP:RNA, RpL14, RpL24-like, RpL35, RpL35A, RpL37-1, RpL37-2, RpL5, RpL7, RpL7-like, RpLP0-like, Rpp20, RpS12, RpS13, RpS14a, RpS14b, RpS16,
RpS19a, RpS19b, RpS21, RpS27, RpS27A, RpS28-like, RpS28a, RpS28b, RpS6, RpS7, RpS8, RpS9, Rrp4, Rrp40, Rrp42, Rrp45, Rrp47, Rrp5, Rrp6, rump, Sas10, snoRNA:Me18S-C1968, snoRNA:Psi28S-1153, Snp, sta,
Trmt112, U3-55K, wcd, Zfrp8
